Disease: Pulmonary Fibrosis and/or Bone Marrow Failure Syndrome, Telomere-Related, 3
Species: Homo sapiens
Database: Rat Genome Database disease ontology annotations
Identifier: DOID:9008668
Synonyms: PFBMFT3; Pulmonary Fibrosis and/or Bone Marrow Failure, Telomere-Related, 3
Parent terms: is a Pulmonary Fibrosis and/or Bone Marrow Failure Syndrome, Telomere-Related
Evidence codes: IAGP association of genotype and phenotype

Genes annotated directly (3):
- RTEL1-TNFRSF6B (RTEL1-TNFRSF6B readthrough (NMD candidate)): IAGP from ClinVar PMID:25741868
- SCN2A (sodium voltage-gated channel alpha subunit 2): IAGP from ClinVar PMID:25741868
- RTEL1 (regulator of telomere elongation helicase 1): IAGP from OMIM
